Gene list: VAV1
Organism: Homo sapiens
Source: Harmonizome dataset MSigDB Cancer Gene Co-expression Modules
Set type: co-expressed gene
Association: gene-gene associations by co-expression of genes across collections of microarray samples
Measurement: gene expression by microarray or RNA-seq
vav 1 guanine nucleotide exchange factor. This gene is a member of the VAV gene family. The VAV proteins are guanine nucleotide exchange factors (GEFs) for Rho family GTPases that activate pathways leading to actin cytoskeletal rearrangements and transcriptional alterations. The encoded protein is important in hematopoiesis, playing a role in T-cell and B-cell development and activation. The encoded protein has been identified as the specific binding partner of Nef proteins from HIV-1. Coexpression and binding of these partners initiates profound morphological changes, cytoskeletal rearrangements and the JNK/SAPK signaling cascade, leading to increased levels of viral transcription and replication. Alternatively spliced transcript variants encoding multiple isoforms have been observed for this gene. [provided by RefSeq, Apr 2012] (NCBI Entrez Gene Database, 7409)
Link: http://www.broadinstitute.org/gsea/msigdb/cards/GCM_VAV1

Genes (79):
COX10, STAT6, PHF11, GRK6, RENBP, CCR9, CSK, VPS72, OSTF1, ACTR2, WAS, CYBA, HCLS1, GPSM3, ARHGAP4, DTX2P1-UPK3BP1-PMS2P11, GLA, HLA-C, INPP5D, ARHGEF1, DGCR6, TRIM38, RABGGTA, PDE6B, HLA-E,
HLA-B, MADD, VAV1, NR4A3, CORO7, GIT2, ZNF76, SMARCD2, ELF4, PIK3CG, PTPRC, TRIM22, CORO1A, DRAP1, DOCK2, SMARCD1, ARHGDIB, CD48, HLA-G, PTGES3, CAPRIN1, FANCC, PDE6G, HNRNPL, LYST,
PIK3CD, ITGB3BP, SUPT4H1, RGS19, HLA-F, ZNF134, LAPTM5, PAK2, MYH7, GRM4, PSMB10, MPV17, SPN, DRG2, SP110, CYTIP, TRIP13, NSMAF, TAF11, SLC29A2, SASH3, TTF1, DDX18, RAC2, NMI,
CD53, CLCN7, HMGA2, AIP
